# phenylglyoxal

Organism: Homo sapiens
Source: DSigDB
Evidence: PubChem bioassay activity

Targets (1):
- ALDH1A1 (aldehyde dehydrogenase 1 family member A1): Potency 2.8184 uM
